Organism: Homo sapiens
Source: Enrichr library Rummagene kinases
Set type: gene sets mined from supplementary tables of open-access papers
Resource: https://rummagene.com/

Genes (77):
ABCA3 ABHD14B AKR1C1 AKR1C2 AKR1C3 AKR1C4 ARHGEF3 BBS9 BHLHE41 CA13 CALB2 CCNG2 CD276 CD9 CDA CDCP1 CREB5 CTSD CUL7 DNAJC4 DYSF ELOF1 EXD2 FHIT FLNA
FURIN GLRX GMFG HEBP1 IER3 IL1RAPL1 IL31RA IRF2 KCTD13 KDM7A KLF7 LGALS3 LOXL1 LRMDA LRP10 LRRC41 MAGED1 MCTP1 MGST3 MTMR11 NECTIN2 NR1D1 PAQR5 PLEKHA6 PNRC1
PPP2R5B PTPN14 QPCTL RAC2 RFX3 RNF19B RUNX2 SDC3 SEC24D SH2B3 SIK1 SLC20A1 SLC25A23 SNCAIP TAPBP TMEM143 TMEM158 TNC TPBG TXNIP VAMP2 VPS28 WIPI1 WWTR1 YPEL3
ZER1 ZFC3H1

Gene list: PMC8933915-12935 2022 2542 MOESM7 ESM.xlsx-2-DG MET-TAC MET
Study: PMC8933915
